Organism: Homo sapiens
Source: CellMarker 2.0
Tissue: Liver
Condition: normal

Marker genes (6):
- CD24 (CD24 molecule): experiment (PMID 21361791)
- Keratin-19: experiment (PMID 19490419, 22879914)
- KRT19 (keratin 19): reported as CK19; experiment (PMID 19874130)
- Keratin-7: experiment (PMID 19490419, 22879914)
- Brain isoform glycogen phosphorylase: experiment (PMID 25826279)
- EPCAM (epithelial cell adhesion molecule): experiment (PMID 19874130)

Cell type: Liver progenitor cell, Liver
Papers: Cross-species immunohistochemical investigation of the activation of the liver progenitor cell niche in different types of liver disease. Liver international : official journal of the International Association for the 2009 (PMID 19490419) | Human liver progenitor cell lines are readily established from non-tumorous tissue adjacent to hepatocellular carcinoma. Stem cells and development 2009 (PMID 19874130) | CD24-positive cells from normal adult mouse liver are hepatocyte progenitor cells. Stem cells and development 2011 (PMID 21361791) | COMMD1-deficient dogs accumulate copper in hepatocytes and provide a good model for chronic hepatitis and fibrosis. PloS one 2012 (PMID 22879914) | Brain isoform glycogen phosphorylase as a novel hepatic progenitor cell marker. PloS one 2015 (PMID 25826279)
